# type III intermediate filament

Organism: Sus scrofa
Source: Gene Ontology annotations
Aspect: cellular component
Evidence codes: IBA biological aspect of ancestor; IEA electronic annotation

A type of intermediate filament, typically made up of one or more of the proteins vimentin, desmin, glial fibrillary acidic protein (GFAP), and peripherin. Unlike the keratins, the type III proteins can form both homo- and heteropolymeric IF filaments.

Genes annotated directly (2):
- PRPH (peripherin): is active in, IBA
- UPP2 (uridine phosphorylase 2): located in, IEA

Identifier: GO:0045098
Parent terms: is a intermediate filament
